Organism: Homo sapiens
Source: Enrichr library Azimuth 2023
Set type: marker genes of a cell type
Resource: https://azimuth.hubmapconsortium.org/

Genes (9):
- TSHZ2 (teashirt zinc finger homeobox 2)
- SMYD1 (SET and MYND domain containing 1)
- ABCC3 (ATP binding cassette subfamily C member 3)
- EDIL3 (EGF like and discoidin domains 3)
- SEMA6D (semaphorin 6D)
- GAS2L3 (growth arrest specific 2 like 3)
- KCNMB2 (potassium calcium-activated channel subfamily M regulatory beta subunit 2)
- NTNG2 (netrin G2)
- THEMIS (thymocyte selection associated)

Gene list: Motor Cortex-cluster-THEMIS+ SMYD1+ Layer 5-6 Glutamatergic Neuron
